Organism: Homo sapiens
Source: Harmonizome dataset COMPARTMENTS Text-mining Protein Localization Evidence Scores
Set type: cellular component
Association: protein-cellular component associations from automated text-mining of biomedical literature
Measurement: association by text-mining

Genes (197):
CD79A, HBG1, CD4, TSG101, ERVW-1, NEDD4, TMBIM4, VPS4A, PDGFB, NAA35, MAK16, APOBEC3G, HLA-B, BST2, GP5, CDSN, FUT2, NALF2, PPEF1, CLPS, VPS4B, CCL28, CD83, TMC8, HHAT,
RNASE1, IRF6, PAK1IP1, PLXNA1, TRIM5, CCR5, CD40, AP3B1, SAMHD1, TRIM22, CLEC10A, CD86, IFNA1, NAA30, EXOSC4, MAGEA3, TLR9, TLR7, KRAS, RHOBTB2, CHMP7, NANP, FURIN, CD80, IGHV4-39,
HLA-A, IL2, SAV1, CD209, CASP5, RNASEH2A, DNAJC16, FEZ1, RTTN, TSPO, WWP1, PDE6D, AKAP13, CSF2, TLR2, CUL4A, GSTA3, GSTA2, GSTA4, GSTA1, GLB1, SRFBP1, CLEC4M, ATAD3A, CDA,
SPRY2, CHMP4B, CENPV, CD40LG, CD81, PRNT, VPS37B, PRKN, FOXN1, ISG15, NAA50, MIR146A, CPVL, EFNB2, VPS25, CHMP4A, PPIA, CRYGD, AADACL3, CD63, NSG2, TLR4, MON2, SELENOI, NUCKS1,
TMC6, PLP1, CCR7, ADGRG2, VPS28, JPT2, IGHV3-30, MSLN, CD276, CLEC3A, SOCS1, TNF, B3GALNT1, PRKACB, NCR3, CLEC2B, ICAM3, HCCAT5, TXNL4B, CNTN1, CER1, ITK, TPPP, ANGPTL7, ALPG,
ALPL, ALPP, ACOT13, LGALS2, KIF13A, APLF, COPG1, SKIC8, MYD88, CNTN5, ACAP3, GIPR, HLA-C, GTF3C1, PIR, REXO1L1P, ALG11, HERC5, IL10, SERPINA5, MOV10, CCL3, RAF1, MX1, SYNJ2,
HBE1, HAS1, BDP1, TIMD4, MAPK1, SLC10A3, CFB, IL4, EIF3K, SLC50A1, FUT3, APP, SLC19A1, FRY, MRPL49, BCR, VPS18, SP6, PPBPP1, LY6E, PEG10, DCAF1, AKR1C2, ZNF185, APOBEC3C,
APOBEC3A, CPA1, FGD1, CCL25, PLA2G6, IL7R, SDC2, NARS1, IGHV3-9, MAP9, F8, CLDN18, ALB, SOS1, SEC24C, APOBEC3B, GAPDH, GLYATL1, LCK, SH3GL1, DDB1, PERP

Gene list: retrotransposon nucleocapsid
A complex of the retrotransposon RNA genome, reverse transcriptase, integrase, and associated molecules required for reproduction and integration of the retrotransposon into the host genome; the main structural molecule of the nucleocapsid is often a gag protein homolog. (Gene Ontology, GO_0000943)
